ubiquitin conjugating enzyme activity (GO:0061631)
Homo sapiens, miEAA, GO Annotations indirect mature

microRNAs (669):
hsa-miR-1267, hsa-miR-6888-3p, hsa-miR-4296, hsa-miR-3973, hsa-miR-338-3p, hsa-miR-758-5p, hsa-miR-376a-3p, hsa-miR-625-5p, hsa-miR-4733-5p, hsa-miR-6126, hsa-miR-3668, hsa-miR-1249-5p, hsa-miR-3121-5p, hsa-miR-19a-3p, hsa-miR-15a-5p, hsa-miR-548ak, hsa-miR-500a-3p, hsa-miR-4330, hsa-miR-377-3p, hsa-miR-548c-3p, hsa-miR-92a-1-5p, hsa-miR-6873-3p, hsa-miR-3689a-3p, hsa-miR-765, hsa-miR-4524a-3p,
hsa-miR-223-5p, hsa-miR-4786-5p, hsa-miR-371b-3p, hsa-miR-6748-5p, hsa-miR-4670-3p, hsa-miR-219a-1-3p, hsa-miR-3178, hsa-miR-4254, hsa-miR-29a-3p, hsa-miR-4691-3p, hsa-miR-3689b-3p, hsa-miR-493-5p, hsa-miR-20b-3p, hsa-miR-3664-5p, hsa-miR-4423-3p, hsa-miR-3941, hsa-miR-1205, hsa-miR-4519, hsa-miR-6736-3p, hsa-miR-548bb-3p, hsa-miR-6833-5p, hsa-miR-6514-3p, hsa-miR-5588-3p, hsa-miR-4666a-5p, hsa-miR-6758-3p,
hsa-miR-26b-5p, hsa-miR-7110-3p, hsa-miR-337-5p, hsa-miR-6499-3p, hsa-miR-4451, hsa-miR-3199, hsa-miR-3135b, hsa-miR-8087, hsa-miR-421, hsa-miR-548as-5p, hsa-miR-6780a-5p, hsa-miR-6727-3p, hsa-miR-942-3p, hsa-miR-4481, hsa-miR-939-5p, hsa-miR-7853-5p, hsa-miR-6780b-5p, hsa-miR-892b, hsa-miR-20a-5p, hsa-miR-7704, hsa-miR-2113, hsa-miR-367-5p, hsa-miR-155-5p, hsa-miR-5703, hsa-miR-4652-3p,
hsa-miR-301b-3p, hsa-miR-4495, hsa-miR-4674, hsa-miR-218-5p, hsa-miR-106b-5p, hsa-miR-20b-5p, hsa-miR-33a-3p, hsa-miR-7106-5p, hsa-miR-5010-5p, hsa-miR-105-5p, hsa-miR-4430, hsa-miR-1343-5p, hsa-miR-190a-3p, hsa-miR-423-5p, hsa-miR-505-3p, hsa-miR-3190-5p, hsa-miR-3919, hsa-miR-195-5p, hsa-miR-6864-3p, hsa-miR-484, hsa-miR-149-5p, hsa-miR-2116-5p, hsa-miR-4289, hsa-miR-6797-5p, hsa-miR-4517,
hsa-miR-7156-3p, hsa-miR-507, hsa-miR-153-5p, hsa-miR-744-3p, hsa-miR-221-3p, hsa-miR-376b-3p, hsa-miR-7848-3p, hsa-miR-1250-3p, hsa-miR-6779-5p, hsa-miR-10b-5p, hsa-miR-6867-5p, hsa-miR-660-5p, hsa-miR-548ad-5p, hsa-miR-4690-3p, hsa-miR-130b-3p, hsa-miR-107, hsa-miR-3662, hsa-miR-498-5p, hsa-miR-451a, hsa-miR-450a-1-3p, hsa-miR-6885-3p, hsa-miR-6802-5p, hsa-miR-6799-5p, hsa-miR-1257, hsa-miR-4802-5p,
hsa-miR-3661, hsa-miR-4671-3p, hsa-miR-4676-3p, hsa-miR-3613-3p, hsa-miR-4665-5p, hsa-miR-4726-3p, hsa-miR-3913-5p, hsa-miR-6504-3p, hsa-miR-3942-5p, hsa-miR-513c-5p, hsa-miR-6515-5p, hsa-miR-1301-3p, hsa-miR-4758-5p, hsa-miR-5003-3p, hsa-miR-3157-5p, hsa-miR-6800-5p, hsa-miR-4310, hsa-miR-30c-5p, hsa-miR-29a-5p, hsa-miR-2392, hsa-miR-4739, hsa-miR-142-5p, hsa-miR-4768-5p, hsa-miR-214-5p, hsa-miR-4728-5p,
hsa-miR-6127, hsa-miR-6826-3p, hsa-miR-6089, hsa-miR-4658, hsa-miR-6513-5p, hsa-miR-6833-3p, hsa-miR-1296-3p, hsa-miR-124-5p, hsa-miR-142-3p, hsa-miR-3122, hsa-miR-3185, hsa-let-7b-5p, hsa-miR-197-5p, hsa-miR-4694-3p, hsa-miR-376c-3p, hsa-miR-495-3p, hsa-miR-514b-5p, hsa-miR-2909, hsa-miR-92b-3p, hsa-miR-5093, hsa-miR-195-3p, hsa-miR-19b-3p, hsa-miR-6883-5p, hsa-miR-6769a-5p, hsa-miR-5693,
hsa-miR-4756-5p, hsa-miR-383-3p, hsa-miR-205-5p, hsa-miR-522-3p, hsa-miR-96-5p, hsa-miR-30a-5p, hsa-miR-4712-3p, hsa-miR-3174, hsa-miR-454-3p, hsa-miR-1825, hsa-miR-3137, hsa-miR-4695-5p, hsa-miR-767-5p, hsa-miR-4422, hsa-miR-101-3p, hsa-miR-769-5p, hsa-miR-548ay-5p, hsa-miR-143-5p, hsa-miR-222-3p, hsa-miR-3672, hsa-miR-452-5p, hsa-miR-1297, hsa-miR-6807-5p, hsa-miR-10a-3p, hsa-miR-6779-3p,
hsa-miR-2114-5p, hsa-miR-4269, hsa-miR-6817-3p, hsa-miR-940, hsa-miR-345-3p, hsa-miR-4699-3p, hsa-miR-497-3p, hsa-miR-647, hsa-miR-3689c, hsa-miR-16-2-3p, hsa-miR-676-5p, hsa-miR-18a-5p, hsa-miR-4525, hsa-miR-548h-5p, hsa-miR-186-5p, hsa-miR-6794-3p, hsa-miR-6819-5p, hsa-miR-548au-5p, hsa-miR-4768-3p, hsa-miR-942-5p, hsa-miR-4667-3p, hsa-miR-139-3p, hsa-miR-8064, hsa-miR-4295, hsa-miR-1229-5p,
hsa-miR-559, hsa-miR-6511b-5p, hsa-miR-4284, hsa-miR-548c-5p, hsa-miR-5787, hsa-miR-4763-5p, hsa-miR-485-5p, hsa-miR-6728-3p, hsa-miR-6769b-5p, hsa-miR-132-3p, hsa-miR-7847-3p, hsa-miR-653-5p, hsa-miR-200c-3p, hsa-miR-3666, hsa-miR-6826-5p, hsa-miR-619-5p, hsa-miR-539-5p, hsa-miR-1321, hsa-miR-5590-3p, hsa-miR-151b, hsa-miR-6759-3p, hsa-miR-4515, hsa-miR-4472, hsa-miR-5692a, hsa-miR-524-5p,
hsa-miR-5685, hsa-miR-431-5p, hsa-miR-4470, hsa-miR-501-3p, hsa-miR-6086, hsa-miR-548j-5p, hsa-miR-4725-5p, hsa-miR-1468-3p, hsa-miR-6769a-3p, hsa-miR-609, hsa-miR-6747-3p, hsa-miR-380-3p, hsa-miR-665, hsa-miR-6778-3p, hsa-miR-4423-5p, hsa-miR-5197-5p, hsa-miR-4803, hsa-miR-1296-5p, hsa-miR-4265, hsa-miR-204-5p, hsa-miR-7151-3p, hsa-miR-3160-3p, hsa-miR-2681-5p, hsa-miR-324-3p, hsa-miR-29b-3p,
hsa-let-7e-5p, hsa-miR-6133, hsa-miR-877-5p, hsa-miR-125a-5p, hsa-miR-526b-5p, hsa-miR-577, hsa-miR-4283, hsa-miR-570-3p, hsa-miR-25-3p, hsa-miR-6770-5p, hsa-miR-30d-5p, hsa-miR-17-5p, hsa-miR-367-3p, hsa-miR-548z, hsa-miR-7157-5p, hsa-miR-548ab, hsa-miR-513a-5p, hsa-miR-6864-5p, hsa-miR-6804-3p, hsa-miR-664a-5p, hsa-miR-4438, hsa-miR-15b-5p, hsa-miR-4447, hsa-miR-6726-5p, hsa-miR-6081,
hsa-miR-585-5p, hsa-miR-3664-3p, hsa-miR-574-5p, hsa-miR-1827, hsa-miR-603, hsa-miR-1238-5p, hsa-miR-4802-3p, hsa-miR-548bb-5p, hsa-miR-6737-5p, hsa-miR-103a-3p, hsa-miR-363-3p, hsa-miR-6783-5p, hsa-miR-888-5p, hsa-miR-5584-5p, hsa-miR-548d-3p, hsa-miR-6894-5p, hsa-miR-3202, hsa-miR-4533, hsa-miR-1915-5p, hsa-miR-6511a-5p, hsa-miR-188-5p, hsa-miR-550b-2-5p, hsa-miR-1910-3p, hsa-miR-5196-5p, hsa-miR-6771-3p,
hsa-miR-100-5p, hsa-miR-6811-3p, hsa-miR-5007-5p, hsa-miR-6756-3p, hsa-miR-6848-5p, hsa-miR-5694, hsa-miR-548n, hsa-miR-2467-3p, hsa-miR-4465, hsa-miR-548a-5p, hsa-miR-921, hsa-miR-4703-5p, hsa-miR-3924, hsa-miR-4271, hsa-miR-4274, hsa-miR-4443, hsa-miR-1288-5p, hsa-miR-124-3p, hsa-miR-183-5p, hsa-miR-4263, hsa-miR-4491, hsa-miR-4759, hsa-miR-4648, hsa-miR-4473, hsa-miR-4538,
hsa-miR-509-5p, hsa-miR-5695, hsa-miR-192-5p, hsa-miR-631, hsa-miR-7852-3p, hsa-miR-4657, hsa-miR-615-3p, hsa-miR-299-3p, hsa-miR-429, hsa-miR-6844, hsa-miR-4531, hsa-miR-4700-3p, hsa-miR-21-5p, hsa-miR-136-5p, hsa-miR-374a-5p, hsa-miR-6501-5p, hsa-miR-140-3p, hsa-miR-379-3p, hsa-miR-4486, hsa-miR-3132, hsa-miR-4740-3p, hsa-miR-4418, hsa-miR-6790-5p, hsa-miR-527, hsa-miR-6865-5p,
hsa-miR-548aj-5p, hsa-miR-3065-3p, hsa-miR-1273h-5p, hsa-miR-3938, hsa-miR-4715-3p, hsa-miR-6792-3p, hsa-miR-182-5p, hsa-miR-766-5p, hsa-miR-215-5p, hsa-miR-744-5p, hsa-miR-4428, hsa-miR-432-3p, hsa-miR-6715b-5p, hsa-miR-619-3p, hsa-miR-599, hsa-miR-6824-5p, hsa-miR-8052, hsa-miR-520f-3p, hsa-miR-628-5p, hsa-miR-29c-3p, hsa-miR-6729-3p, hsa-miR-548x-5p, hsa-miR-548am-5p, hsa-miR-600, hsa-miR-5572,
hsa-miR-7158-5p, hsa-miR-6846-5p, hsa-miR-3926, hsa-miR-3190-3p, hsa-miR-6507-5p, hsa-miR-3148, hsa-miR-4633-3p, hsa-miR-7162-3p, hsa-miR-489-3p, hsa-miR-301a-3p, hsa-miR-493-3p, hsa-miR-409-3p, hsa-miR-6893-5p, hsa-miR-518a-5p, hsa-miR-141-5p, hsa-miR-548d-5p, hsa-miR-5697, hsa-miR-4755-5p, hsa-miR-548i, hsa-miR-216b-3p, hsa-miR-297, hsa-miR-93-5p, hsa-miR-6871-3p, hsa-miR-148b-3p, hsa-miR-200b-3p,
hsa-miR-365a-5p, hsa-miR-6838-5p, hsa-miR-3173-5p, hsa-miR-6891-5p, hsa-miR-365b-5p, hsa-miR-376a-5p, hsa-miR-30b-3p, hsa-miR-5688, hsa-miR-5591-5p, hsa-miR-5088-3p, hsa-miR-4760-5p, hsa-miR-6079, hsa-miR-5700, hsa-miR-4303, hsa-miR-6130, hsa-miR-8061, hsa-miR-3131, hsa-miR-548ar-5p, hsa-miR-4300, hsa-miR-6809-3p, hsa-miR-4437, hsa-miR-486-5p, hsa-miR-6788-5p, hsa-miR-98-5p, hsa-miR-5006-3p,
hsa-miR-6785-5p, hsa-miR-3934-3p, hsa-miR-32-5p, hsa-miR-122-5p, hsa-miR-7159-5p, hsa-miR-519d-5p, hsa-miR-4668-5p, hsa-miR-922, hsa-miR-3120-5p, hsa-miR-4505, hsa-miR-4795-5p, hsa-miR-491-3p, hsa-miR-4643, hsa-miR-520d-5p, hsa-miR-548ap-5p, hsa-miR-4760-3p, hsa-miR-6772-5p, hsa-miR-511-3p, hsa-miR-4313, hsa-miR-424-5p, hsa-miR-548ac, hsa-miR-8485, hsa-miR-6812-5p, hsa-miR-3646, hsa-miR-6506-5p,
hsa-miR-3158-5p, hsa-miR-6870-5p, hsa-miR-423-3p, hsa-miR-887-5p, hsa-miR-3679-3p, hsa-miR-4725-3p, hsa-miR-4446-5p, hsa-miR-7154-3p, hsa-miR-6855-5p, hsa-miR-144-3p, hsa-miR-4267, hsa-miR-4516, hsa-miR-4434, hsa-miR-3161, hsa-miR-1245b-3p, hsa-miR-519d-3p, hsa-miR-92a-3p, hsa-miR-137-3p, hsa-miR-4268, hsa-miR-497-5p, hsa-miR-26b-3p, hsa-miR-877-3p, hsa-miR-3193, hsa-miR-551b-5p, hsa-miR-4510,
hsa-miR-22-5p, hsa-miR-1226-3p, hsa-miR-27a-3p, hsa-miR-128-3p, hsa-miR-892c-3p, hsa-miR-4508, hsa-miR-2278, hsa-miR-152-3p, hsa-miR-548w, hsa-miR-6811-5p, hsa-miR-4504, hsa-miR-3529-3p, hsa-miR-196a-5p, hsa-miR-324-5p, hsa-miR-548f-5p, hsa-miR-5195-5p, hsa-miR-10a-5p, hsa-miR-7111-5p, hsa-miR-4639-3p, hsa-miR-7161-5p, hsa-miR-620, hsa-miR-30b-5p, hsa-miR-331-3p, hsa-miR-933, hsa-miR-4642,
hsa-miR-3170, hsa-miR-944, hsa-miR-27b-3p, hsa-miR-3127-3p, hsa-miR-30c-2-3p, hsa-miR-6129, hsa-miR-155-3p, hsa-miR-6510-5p, hsa-miR-492, hsa-miR-4794, hsa-miR-548l, hsa-miR-627-3p, hsa-miR-548aq-5p, hsa-miR-30e-5p, hsa-miR-4723-5p, hsa-miR-362-3p, hsa-miR-6873-5p, hsa-let-7a-5p, hsa-miR-7-5p, hsa-miR-1184, hsa-miR-93-3p, hsa-miR-509-3-5p, hsa-miR-342-3p, hsa-miR-544b, hsa-miR-3652,
hsa-miR-548b-5p, hsa-miR-1228-3p, hsa-miR-4753-3p, hsa-miR-548av-5p, hsa-miR-320a-3p, hsa-miR-302c-5p, hsa-miR-24-3p, hsa-miR-920, hsa-miR-1270, hsa-miR-548e-5p, hsa-miR-1251-3p, hsa-miR-340-5p, hsa-miR-302c-3p, hsa-miR-8055, hsa-miR-6793-5p, hsa-miR-4691-5p, hsa-miR-4743-3p, hsa-miR-548h-3p, hsa-miR-148a-3p, hsa-miR-26a-5p, hsa-miR-611, hsa-miR-5698, hsa-miR-4433a-3p, hsa-miR-5197-3p, hsa-miR-4727-3p,
hsa-miR-504-3p, hsa-miR-1275, hsa-miR-4635, hsa-miR-4308, hsa-miR-377-5p, hsa-miR-6077, hsa-miR-4745-5p, hsa-miR-3943, hsa-miR-571, hsa-miR-4639-5p, hsa-miR-6500-5p, hsa-miR-3154, hsa-miR-1303, hsa-miR-671-5p, hsa-miR-567, hsa-miR-4693-3p, hsa-miR-548ae-5p, hsa-miR-6799-3p, hsa-miR-17-3p, hsa-miR-8075, hsa-miR-32-3p, hsa-miR-4521, hsa-miR-224-3p, hsa-miR-5089-5p, hsa-miR-211-5p,
hsa-miR-4797-5p, hsa-miR-5682, hsa-miR-6866-5p, hsa-miR-4789-3p, hsa-miR-3691-3p, hsa-miR-6849-3p, hsa-miR-6759-5p, hsa-miR-615-5p, hsa-miR-130a-3p, hsa-miR-6854-5p, hsa-miR-188-3p, hsa-miR-6874-5p, hsa-miR-4747-5p, hsa-miR-548k, hsa-miR-30c-1-3p, hsa-miR-4783-5p, hsa-miR-335-5p, hsa-miR-16-5p, hsa-miR-548g-5p, hsa-miR-6793-3p, hsa-miR-651-3p, hsa-miR-329-3p, hsa-miR-548s, hsa-miR-6808-5p, hsa-miR-382-3p,
hsa-miR-1199-5p, hsa-miR-1228-5p, hsa-miR-6842-3p, hsa-miR-3173-3p, hsa-miR-374a-3p, hsa-miR-4322, hsa-miR-193b-3p, hsa-miR-1305, hsa-miR-3143, hsa-miR-4485-3p, hsa-miR-8054, hsa-miR-4722-3p, hsa-miR-338-5p, hsa-miR-4773, hsa-miR-548u, hsa-miR-129-5p, hsa-miR-449b-3p, hsa-miR-548at-5p, hsa-miR-4677-5p, hsa-miR-34a-5p, hsa-miR-548o-5p, hsa-miR-411-3p, hsa-miR-548y, hsa-miR-623, hsa-miR-4762-3p,
hsa-miR-3670, hsa-miR-1271-5p, hsa-miR-328-3p, hsa-miR-500b-3p, hsa-miR-656-5p, hsa-miR-5000-5p, hsa-miR-7977, hsa-miR-1304-3p, hsa-miR-6815-5p, hsa-miR-4455, hsa-miR-149-3p, hsa-miR-557, hsa-miR-6751-3p, hsa-miR-6835-3p, hsa-miR-1252-5p, hsa-miR-151a-5p, hsa-miR-4453, hsa-miR-4790-3p, hsa-miR-3977
